peptide noradrenalinyltransferase activity
Rattus norvegicus, Gene Ontology annotations

Catalysis of the reaction: (R)-noradrenaline + L-glutaminyl-[protein] = 5-(R)-noradrenalinyl-L-glutamyl-[protein] + NH4+.

Identifier: GO:0120298
Parent terms: is a acyltransferase activity, transferring groups other than amino-acyl groups
Aspect: molecular function
Evidence codes: ISS sequence or structural similarity

Genes annotated directly (1):
- Tgm2 (transglutaminase 2): enables, ISS
